Cystine-knot cytokine
Homo sapiens, Harmonizome dataset InterPro Predicted Protein Domain Annotations

Link: https://www.ebi.ac.uk/interpro/entry/IPR029034
Set type: protein domain
Association: protein-protein domain associations by sequence similarity to domain signatures
Measurement: association by computational motif search

Genes (66):
AMH, ARTN, BDNF, BMP10, BMP15, BMP2, BMP3, BMP4, BMP5, BMP6, BMP7, BMP8A, BMP8B, CGA, CGB1, CGB3, FSHB, GDF1, GDF10, GDF11, GDF15, GDF2, GDF3, GDF5, GDF6,
GDF7, GDF9, GDNF, GPHA2, GPHB5, IL17A, IL17B, IL17C, IL17D, IL17F, IL25, INHA, INHBA, INHBB, INHBC, INHBE, LEFTY1, LEFTY2, LHB, MICOS10-NBL1, MSTN, NGF, NODAL, NOG, NRTN,
NTF3, NTF4, PDGFA, PDGFB, PDGFC, PDGFD, PGF, PSPN, TGFB1, TGFB2, TGFB3, TSHB, VEGFA, VEGFB, VEGFC, VEGFD
